Organism: Homo sapiens
Source: Enrichr library ARCHS4 TFs Coexp
Set type: genes whose expression correlates most with the named gene across public RNA-seq samples
Resource: http://amp.pharm.mssm.edu/archs4

Genes (299):
ABCA7, ABTB1, AC093162.5, ACIN1, ADAM8, ADAR, ADCY7, ADGRE3, ADGRE5, ADGRG3, AKNA, AKT1, ALOX5, AMPD2, ANAPC2, ANP32A, AP5B1, APH1A, ARAP1, ARAP3, ARHGAP27, ARHGAP30, ARHGAP4, ARHGAP45, ARHGAP9,
ARHGEF1, ARHGEF18, ARHGEF2, ARRB2, ATG16L2, ATP2A3, ATXN2L, ATXN7L3, AXIN1, BAG6, BAZ2A, BCL6, BTBD2, CABIN1, CARM1, CCAR2, CCDC88B, CDC42SE1, CEACAM3, CFP, CHST15, CIC, CIZ1, CLASRP, CMTR1,
CNOT3, CPSF1, CPSF7, CRTC2, CSF2RB, CSF3R, CSK, CSNK1G2, CTDSP1, CTDSP2, CXCR1, CXCR2, CYTH1, DAZAP1, DDX17, DDX39B, DENND4B, DGKZ, DHX34, DHX38, DIAPH1, DNM2, DOK3, DPEP2, EEF2,
EFHD2, EHBP1L1, EML3, ENGASE, ERF, EVI2B, FAM157A, FAM193B, FAM53B, FAM78A, FBRS, FBXL19, FCGR3B, FGD3, FGR, FLOT2, FMNL1, FOXO4, FPR1, FRAT2, FUS, GAK, GATAD2A, GGA3, GIGYF1,
GLT1D1, GLYR1, GMIP, GNAI2, GNB2, GPSM3, GRK2, GRK6, HCK, HCLS1, HDAC10, HDAC7, HIRA, HLA-B, HLA-C, HLA-E, HNRNPL, HNRNPUL1, HNRNPUL2, ICAM3, IGF2R, IL17RA, ILF3, IMPDH1, INO80E,
INPPL1, IQSEC1, ISY1-RAB43, KDM2A, KDM4B, KDM5C, KDM6B, KHNYN, KHSRP, KLF13, KLF16, KMT2B, KMT2D, LASP1, LDB1, LENG8, LILRB3, LMNB1, LRCH4, LRP10, LRRC25, MAML1, MAN2A2, MAP3K3, MAPKAPK2,
MARK2, MAZ, MBD6, MBOAT7, MCL1, MED12, MED15, MED25, MINK1, MKNK2, MLLT6, MMP25, MNDA, MOGS, MSL1, MSN, MTA1, MYO1F, MYO9B, NACC1, NADK, NBEAL2, NCF1, NCF1C, NCF2,
NDOR1, NEURL4, NFAM1, NLRP1, NOP53, NOP9, OGFR, P2RY13, PACS1, PCNX3, PGGHG, PHC2, PICALM, PIK3CD, PITPNM1, PKN1, PLCB2, PLCG1, POM121, PPM1F, PPM1M, PPP1R12C, PPP1R18, PPP1R9B, PPP6R1,
PREX1, PRKACA, PRKCD, PRKCSH, PRMT2IP, PRR12, PRRC2A, PTBP1, PXN, R3HDM4, RAB35, RAB43, RAPGEF1, RARA, RASGRP2, RASGRP4, RASSF2, REXO1, RGL2, RNF166, RNF44, RNPEPL1, RP11-206L10.2, RPL23AP42, RPS6KA1,
RXRA, SBF1, SBNO2, SCAF1, SEPTIN9, SF1, SF3A1, SH3BP1, SH3BP5L, SIGLEC5, SIN3B, SIPA1, SKI, SLC12A9, SLC6A6, SMAP2, SMARCD1, SNRNP70, SPI1, SRRM2, STAT5B, STAT6, STK11, STK40, STRN4,
STXBP2, SUN2, SUPT6H, SYMPK, SYNGAP1, SZRD1, TAF15, TAOK2, TAP2, TCIRG1, TFE3, TGFB1, THEMIS2, TLN1, TLR8, TMC6, TMEM259, TNFRSF10C, TRAPPC10, TRAPPC14, TRIM25, TRIM28, TSC22D4, TYK2, U2AF2,
UBTF, ULK1, UPF1, USF2, USP19, VASP, VSIR, WAS, WDTC1, WIPF1, XAB2, XPO6, YPEL3, ZBTB12, ZBTB7B, ZC3H7B, ZDHHC18, ZFAND3, ZMIZ2, ZNF316, ZNF592, ZNF710, ZNF865, ZYX

Gene list: PBX2 human tf ARCHS4 coexpression
